# glutamate-cysteine ligase activity (GO:0004357)

Organism: Homo sapiens
Source: miEAA, GO Annotations indirect mature

microRNAs (25):
hsa-miR-101-3p hsa-miR-155-5p hsa-miR-15a-5p hsa-miR-24-3p hsa-miR-30a-5p hsa-miR-30b-5p hsa-miR-30c-5p hsa-miR-30d-5p hsa-miR-30e-5p hsa-miR-3155a hsa-miR-3155b hsa-miR-3663-5p hsa-miR-371a-5p hsa-miR-371b-5p hsa-miR-372-5p hsa-miR-373-5p hsa-miR-433-5p hsa-miR-4781-3p hsa-miR-484 hsa-miR-5587-5p hsa-miR-6131 hsa-miR-616-5p hsa-miR-6801-5p hsa-miR-6843-3p hsa-miR-6848-3p
